Organism: Homo sapiens
Source: Enrichr library Elsevier Pathway Collection
Set type: genes taking part in a curated pathway
Resource: http://www.transgene.ru/disease-pathways/

Genes (25):
HP AKT1 NFKB1 REL ELP1 NFKBIA MAP3K8 CHUK NFKB2 PDPK1 MICA ULBP1 RELB OCLN MAP3K14 TJP1 SRC RELA CXCR3 IKBKB KLRK1 GNAI1 MICB TFRC IL15

Gene set: Enterocyte Mediated Mucosal Damage in Celiac Disease
